Set: PMC10363146-41598 2023 38681 MOESM1 ESM.pdf-338-DOT1L DOT1L
Species: Homo sapiens
Database: Enrichr library Rummagene transcription factors
Study: PMC10363146
Set type: gene sets mined from supplementary tables of open-access papers
Resource: https://rummagene.com/

Genes (10):
- TAF13 (TATA-box binding protein associated factor 13)
- ELOA (elongin A)
- MAPK7 (mitogen-activated protein kinase 7)
- ZBTB7B (zinc finger and BTB domain containing 7B)
- CCN1 (cellular communication network factor 1)
- SAFB (scaffold attachment factor B)
- NUCLEOLIN (nucleolin multifunctional protein)
- CCDC9 (coiled-coil domain containing 9)
- FHIP1B (FHF complex subunit HOOK interacting protein 1B)
- LRRC8A (leucine rich repeat containing 8 VRAC subunit A)
